Relations of Homo sapiens RAB2A in MSigDB transcription factor motif sets, through Pathway Commons

RAB2A has its expression controlled by ATF6; CEBPA; CEBPB; CREB1; E2F1; E4F1; EGR4; ELK1; MAZ; MEF2A; MSX1; MYB; MYC; MYCN; SP1; STAT1; ZEB1.